CD200 (Homo sapiens): relations recorded in curated interaction databases

CD200 interacts with CD200R1 (IntAct/BioGRID/HPRD) [PMID 10981966, 12960329, 21982860]; EMC7 (BioGRID) [PMID 33961781]; HCRTR2 (HPRD) [PMID 10981966]; HUS1 (IntAct/BioGRID) [PMID 21988832]; MAPT (IntAct) [PMID 35063084]; ORC4 (BioGRID) [PMID 33961781]; RAB35 (BioGRID) [PMID 33961781]; RPS6KA4 (BioGRID) [PMID 33961781].